Organism: Mus musculus
Source: miEAA, NPInter precursor

microRNAs (1):
mmu-mir-200b

microRNA set: NONMMUG000360
